Transcription factor: Rbl1 (RB transcriptional corepressor like 1)
Species: Mus musculus
Database: TFLink, small-scale evidence

Targets (6):
- Mybl2 (Myb proto-oncogene like 2): inferred by curator [TRRUST]; PMID 8112300, 29087512
- Mycn (Mycn proto-oncogene, bHLH transcription factor): inferred by curator [TRRUST]; PMID 16931907, 29087512
- Alpl (alkaline phosphatase, liver/bone/kidney): inferred by curator [TRRUST]; PMID 25182511, 29087512
- Myc (Myc proto-oncogene, bHLH transcription factor): inferred by curator [TRRUST]; PMID 14716294, 29087512
- Hes1 (hes family bHLH transcription factor 1): inferred by curator [TRRUST]; PMID 17591923, 29087512
- Fgf2 (fibroblast growth factor 2): inferred by curator [TRRUST]; PMID 29087512, 19564414
